Relations of Homo sapiens MIP in MSigDB transcription factor motif sets, through Pathway Commons

MIP has its expression controlled by CRX; MAZ; NF1; PITX2; SP3; TP53.